Organism: Homo sapiens
Source: Harmonizome dataset GO Biological Process Annotations
Set type: biological process
Association: gene-biological process associations from curated gene annotations
Measurement: association by literature curation

Genes (12):
- CHMP4A (charged multivesicular body protein 4A)
- CHMP4B (charged multivesicular body protein 4B)
- CLN3 (CLN3 lysosomal/endosomal transmembrane protein, battenin)
- LZTS1 (leucine zipper tumor suppressor 1)
- MTOR (mechanistic target of rapamycin kinase)
- NPC1 (NPC intracellular cholesterol transporter 1)
- NRBP2 (nuclear receptor binding protein 2)
- PINK1 (PTEN induced kinase 1)
- QSOX1 (quiescin sulfhydryl oxidase 1)
- SCFD1 (sec1 family domain containing 1)
- TIGAR (TP53 induced glycolysis regulatory phosphatase)
- TP53 (tumor protein p53)

Gene set: negative regulation of macroautophagy
Any process that stops, prevents, or reduces the frequency, rate or extent of macroautophagy. (Gene Ontology, GO_0016242)
Link: http://amigo.geneontology.org/amigo/term/GO:0016242
